Organism: Mus musculus
Source: miEAA, miRBase Seed family mature

microRNAs (1):
- mmu-miR-3088-3p

microRNA set: UCAUGAG
